Organism: Saccharomyces cerevisiae
Source: YeastCyc, ConsensusPathDB

Genes (6):
- LSB6 (1-phosphatidylinositol 4-kinase LSB6)
- MSS4 (1-phosphatidylinositol-4-phosphate 5-kinase)
- PIK1 (1-phosphatidylinositol 4-kinase)
- PIS1 (CDP-diacylglycerol--inositol 3-phosphatidyltransferase)
- PLC1 (phosphatidylinositol phospholipase C)
- STT4 (1-phosphatidylinositol 4-kinase STT4)

Pathway: D-myo-inositol (1,4,5)-trisphosphate biosynthesis
